Organism: Homo sapiens
Source: Harmonizome dataset GeneRIF Biological Term Annotations
Set type: biological term
Association: gene-biological term associations from literature-supported statements describing functions of genes
Measurement: association by literature curation

Genes (7):
APC DOCK4 FEN1 GCGR HNF1A POLB TP53

Set: adenomatosis
